Organism: Mus musculus
Source: MSigDB 2026.2.Mm, Mammalian Phenotype Ontology

Members (14):
- Slc26a4 (solute carrier family 26, member 4)
- Cdh23 (cadherin related 23 (otocadherin))
- Wfs1 (wolframin ER transmembrane glycoprotein)
- Lama2 (laminin, alpha 2)
- Scarb2 (scavenger receptor class B, member 2)
- Grxcr1 (glutaredoxin, cysteine rich 1)
- Myo6 (myosin VI)
- Myo7a (myosin VIIA)
- S1pr2 (sphingosine-1-phosphate receptor 2)
- Ndp (Norrie disease (pseudoglioma) (human))
- Fzd4 (frizzled class receptor 4)
- Mpv17 (MpV17 mitochondrial inner membrane protein)
- Polg (polymerase (DNA directed), gamma)
- Pou4f3 (POU domain, class 4, transcription factor 3)

Gene list: MP_STRIA_VASCULARIS_DEGENERATION
degeneration or loss of the stratified, secretory epithelium which lines the upper part of the cochlear spiral ligament and maintains potassium ion homeostasis in the endolymph
Exact source: MP:0004363
